Gene set: PMC5801739 F2
Species: Homo sapiens
Database: Enrichr library PFOCR Pathways 2023
Study: PMC5801739
Set type: genes read from a pathway figure of a published paper
Resource: https://pfocr.wikipathways.org/

Genes (18):
- ABAT (4-aminobutyrate aminotransferase)
- GABBR1 (gamma-aminobutyric acid type B receptor subunit 1)
- GABBR2 (gamma-aminobutyric acid type B receptor subunit 2)
- GABRD (gamma-aminobutyric acid type A receptor subunit delta)
- GABRE (gamma-aminobutyric acid type A receptor subunit epsilon)
- GDNF (glial cell derived neurotrophic factor)
- GRM1 (glutamate metabotropic receptor 1)
- GRM6 (glutamate metabotropic receptor 6)
- MET (MET proto-oncogene, receptor tyrosine kinase)
- MLST8 (MTOR associated protein MLST8)
- MUC5AC (mucin 5AC, oligomeric mucus/gel-forming)
- PRKCB (protein kinase C beta)
- PSMB8 (proteasome 20S subunit beta 8)
- RHEB (Ras homolog, mTORC1 binding)
- SOCS3 (suppressor of cytokine signaling 3)
- STAT3 (signal transducer and activator of transcription 3)
- VEGFA (vascular endothelial growth factor A)
- WNT5A (Wnt family member 5A)
